Organism: Saccharomyces cerevisiae S288C
Source: Saccharomyces Genome Database phenotype annotations

Genes whose perturbation gives this phenotype (1):
- RAD6 (E2 ubiquitin-conjugating protein RAD6): null, classical genetics PMID:2157209; null, classical genetics, UV, no UV-induced reversion of met14 PMID:3285176

Phenotype: mutation frequency: absent
The frequency with which mutations occur.
